Organism: Homo sapiens
Source: ChIP-Atlas target genes
Method: ChIP-seq peaks within 1 kb of the transcription start site, averaged over public experiments; at most 1,000 genes are listed

Genes ranked by mean peak score (1000):
MTRNR2L8, MTRNR2L2, POTEH, NBPF1, B4GALT7, KRTAP2-1, KRTAP2-4, FANK1, ANKRD18B, RGPD1, POTEJ, KRTAP2-2, RGPD2, SHTN1, TMEM41A, DCAF10, MRPL40, HIRA, KRTAP4-6, POLR2M, DUS1L, SLC35A3, RAD54L2, KRTAP2-3, ARHGAP39,
ARAP2, ACSF3, TUBGCP3, DPY19L4, STX16, SMARCD2, MRPL21, IGHMBP2, RASEF, TRDMT1, TOLLIP, ANKRD18A, FBXO11, NSFL1C, GAGE8, GAGE2E, GAGE2D, GAGE13, ZNF770, LRRC3B, STX18, KRTAP4-11, KRTAP4-9, SEMA4D, FRA10AC1,
SLC35F3, RTN1, GAGE7, GAGE6, GAGE5, GAGE4, GAGE12I, GAGE12F, GAGE12B, DTWD2, LAMC1, ATP8B1, SLC39A10, VPS9D1, ERRFI1, SPG21, SLC44A2, ACBD6, TUBB4A, MTCH1, BOLA2-SMG1P6, BOLA2, AMZ1, SASH1, ZNF595,
TACSTD2, SLX1A, PDIA3, GLDN, EIF4G2, SLC44A1, ATXN7, SPC24, ZNF331, FBXL5, SLC15A4, CDC14C, ATPAF1, TOMM40, RGPD3, MORC1, EIF4A3, CDKL1, SNAP47, NUDT4, JMJD4, ERN1, SRSF9, DYNLL1, ANKRD36C,
PARK7, USP24, PRKDC, LRFN1, MKI67, EBPL, CYP51A1, AKR7A3, IFIH1, GCA, MND1, TMC7, POTEM, MEIOB, DIRAS2, ZNF717, C3orf80, GEMIN7, SKA3, OVOL2, MRPL57, GOLPH3, SLX9, CD47, TBC1D30,
CALM1, KRTAP4-8, HUS1B, RNF169, MPV17L, GOLGA8A, USP30, CDK13, SPATC1L, TOP2B, LRBA, ERCC6L2, ELL2, PELO, ITGA1, PYURF, PIGY, HERC3, BMPR1B, GAS6, TMEM114, RAC1, CARNMT1, ATRN, USP22,
PRDX6, NUDCD3, HMGB1, GAGE2C, GAGE2B, GAGE2A, FAM169A, DCP1A, WASHC2A, IMP3, FOCAD, UBE3C, CREB3L2, CATSPER2, SEH1L, ENTREP1, SPDYA, NTSR2, ERI1, TUSC1, TSEN15, SESN1, KCTD3, ZSWIM5, KRTAP4-12,
CCDC138, PALM2AKAP2, GDA, COL19A1, CCDC3, BPTF, TNFRSF1B, SLC39A14, SLC15A3, ITPRIP, IGFBP3, LRRC47, ARID2, PINK1, NOMO3, CHODL, ATP12A, FAAH, COLGALT2, PELI3, HEXD, FXN, ACTN4, TXNDC11, USP48,
SMIM41, RNF212, ASXL3, ABCG2, TRIM39, PRKAR1B, COMMD7, BMPR1A, RELN, BICD1, PXK, PHF3, PCBD2, PALD1, GPR157, NOXA1, LRRC37A3, HSPG2, SPATA22, KIF1B, DUSP5, SLC45A1, HENMT1, ELAPOR2, TOMM20L,
RGL1, HSD11B2, BTBD3, ANKRD36, AFG3L2, UBFD1, ITGA11, HLCS, EARS2, CTTNBP2, RPL14, DUX4, ARHGEF37, TRIM28, TP63, MLYCD, DAZL, CYP27A1, CGREF1, CCN3, TSPAN10, SRXN1, PNLDC1, NPLOC4, FAM185A,
ANK2, ZNF341, THOC3, PTP4A2, PRKACG, POTEI, LRMDA, CDO1, CD109, ASZ1, PIAS2, MFSD6L, MARVELD1, KCNA7, KATNAL2, GTF2IRD2B, SPATA6L, PLPP6, PHLDA1, NCK1, CTAGE8, CTAGE4, AREG, DNER, UNKL,
SLC7A5, SH3PXD2B, RUVBL1, RC3H1, EEFSEC, TJP2, TIGD1, MKRN2, METTL9, LRRC58, EIF4E2, EIF2D, CLCN7, TMEM221, SMAD5, FSD1, EVA1C, CBR1, OSTM1, DEUP1, PDE4A, JMJD1C, AP3M2, VAPA, DYNLT2,
MICU2, GHR, ERMARD, CD302, ULK2, RAB11FIP1, PPP1R12C, NFE2L2, MOV10L1, FEM1A, CTCFL, TMEM238, SRSF2, PGAM1, MFSD11, MFGE8, ADARB1, SPCS1, SLIT3, SGMS2, GLT8D1, AGFG1, ZFP36L1, TARBP1, PON2,
GRK5, RGPD4, KIAA2013, IQSEC3, TOP6BL, BIN1, ANKRD54, SYCP2, GPN2, FAM217B, EIF2AK3, DNAJC11, C3orf70, AGTR1, AGO3, ZMAT3, SIGMAR1, PTX3, NCCRP1, F2RL3, DUSP23, HEXB, CCN2, AURKAIP1, ANO1,
TENT5A, PIK3AP1, HEYL, CITED4, CDS1, WIPI2, TJP1, TGFBR1, REEP3, RAB11FIP2, PRKG2, PLOD2, IGSF11, ERG, ARHGAP29, UBE2E2, RAB22A, PGPEP1, NBEA, FAM124A, EFHD2, ATP7B, ANKS1B, ALG11, VDAC3,
TARS3, RALGPS1, LRRN2, BRI3BP, TDRD12, SFT2D3, RELB, PKIG, NAV1, GLDC, RFLNA, PREP, KCNMB4, ARHGAP40, RNF6, MAJIN, HNRNPD, CXCL5, C4orf36, WDR43, SMURF1, SMOC1, SLK, S100A10, RFX3,
PHC2, PDF, MTHFD1L, FAM217A, DDIT4, TEX56P, ARFGEF2, ZNF596, GKAP1, GALNT11, CTSB, APLP2, ANKAR, ZNF697, PTTG1IP, BLOC1S4, RHOBTB1, KRTAP4-2, GPD1L, ATP1B1, TWIST1, HOPX, FBXO30, DYNC1LI2, SGK3,
PDXDC1, NCBP2AS2, NCBP2, ICMT, EXT1, DNMT3B, CRY2, COPRS, BAX, B3GALNT2, ADNP, RB1, PLPP3, MEDAG, DTNA, DMTN, CCNA1, TM9SF3, TANC2, ROGDI, HERC2, EHD4, CRLS1, AUH, ASAP1,
ACBD3, STK17A, SSTR4, NPTX2, KCTD8, IGFBP1, GTF3A, GPR75-ASB3, GPR75, ERAP1, CPD, CERS3, CCSER2, ANKS1A, RIOX2, PLEKHA8, NPTXR, GLRX5, GLIPR2, XPNPEP1, UBE2H, UBE2F, TRAK2, STRADB, SEC13,
PURA, PGLS, NMRAL1, KCNA4, HMOX2, GRIN2B, EFR3A, DNAJC3, CRTAP, UACA, SYT16, SERP1, NINL, MACROD1, EIF2A, DIABLO, DEPTOR, ZNF558, SOCS5, SLC25A33, QSOX2, P3H2, NHLRC1, MAST2, GPR156,
GAGE12G, GAGE12E, GAGE12D, GAGE12C, FLRT2, DST, COL4A4, COL4A3, CDCA4, ZNF367, SNX14, RNF157, POLE4, POGLUT3, MAP3K5, DNAH10, CH25H, STK31, PIWIL1, PFN1, NADK2, MAP3K21, GATM, FNBP1, FAM234B,
ECRG4, CHST11, ANKRD65, SLMAP, RBM44, PHF10, OTUB1, OSBPL1A, NOA1, MEST, JAK1, IGFBP2, FLT3, ENG, C1orf115, STK3, SLC10A4, SCAF8, RUNX1T1, RB1CC1, PLSCR4, PEX7, KLF14, INPP1, IDH3A,
GSR, GLCE, EML5, CYREN, CYFIP2, AKIRIN1, ADGRL2, VASH1, TNKS2, SULT4A1, STXBP5, SNX29, SLC35F5, RCN2, PPP1R12B, GLRB, COL23A1, CLN6, CCDC146, ARL8B, ZNF843, SERPINB9, RIMS3, RAB35, PIBF1,
PHLPP1, HTR4, DIS3, ACTR3C, WASHC2C, TMEM231, THEM6, SAC3D1, RABGEF1, PTPRB, PERP, NDUFV3, MOB3B, MLLT3, GUCY1A1, CEP63, C5orf47, C1QTNF9, BST1, ATL2, ANAPC13, WDR27, TGFBRAP1, SRSF4, SEC61B,
RALBP1, PPP1R35, PLEKHG4, PLD6, IL6ST, HTRA4, ERO1A, CRYZL2P-SEC16B, C6orf120, ALG2, ACADL, ZNF800, SH3D19, PDCD2, P3H4, NFIC, NAA50, MLEC, MAML1, LAMP1, COLGALT1, CDON, CAPRIN2, CALML5, ATP6V1A,
SMTNL2, SDK1, RNF103-CHMP3, RMND5A, RIPPLY2, PTGIR, NUDC, NOMO2, GORASP2, FOXN4, B3GALT1, ARHGAP12, XRN2, SLCO2A1, SLC5A8, SIRT7, RUFY3, RARRES1, PROSER1, PPP1R9A, PDE4D, NHLRC3, LYSMD2, KLF9, ETV7,
EPHX3, EGR1, DYNC2I2, CIPC, ARHGAP35, ARHGAP20, AFF1, VPS36, UTP4, UAP1, TACC2, RALYL, M1AP, DSC2, DHCR24, DERPC, CHTF8, CCDC144A, BICC1, ARHGAP42, ARHGAP32, WHAMM, SORT1, RNF19B, RBPJ,
PGBD2, PDIA6, NPRL3, FERMT1, E2F8, UNC79, TMEM130, SUSD6, PURB, MACROH2A1, LHX4, FAM53B, DTX4, CKAP5, BTBD7, ABCC4, ZNF639, WAC, USP10, THUMPD2, MIB1, LONP2, JAG1, GSN, GAB2,
ENO1, EFS, CST6, CAMK2D, ANKRD36B, ADAP2, ABCC11, CDH1, ZNF668, VAV3, UTS2B, USP14, URGCP, TTPA, TPCN1, SYPL2, STIMATE-MUSTN1, STIMATE, RPH3A, PSMA1, PREX2, PDE3B, MFSD6, MATCAP2, DRC10,
HSPA4L, CXCL2, CTSV, CRMP1, COG1, CCDC50, C15orf61, BTBD9, ATP5F1A, ANLN, XKR6, TIGD6, SCOC, RNF220, RAD23B, PDE1C, HMGXB3, HERC5, GLCCI1, FTMT, FAM78B, FAM3C, CRPPA, CD55, BHMT2,
SUGP2, RYK, RILPL1, PPM1A, DICER1, ARMC6, ALOX12, TDRD9, SUSD4, RCAN1, NOMO1, MAPK1, LIMS2, HTRA1, GCLM, CSRP1, CHSY1, CFL2, ARHGAP26, AKAP7, ZNF396, TP53INP2, TEX9, RFX7, FDFT1,
EID2, DTD1, CELF5, ASB1, AEBP2, TTC16, SLC1A4, RSPO2, PTRH1, PTPDC1, PRDM10, NCOA1, MT3, IDH2, HACE1, GNB4, FOXRED2, FAM47E, DTX2, DAGLA, CARM1, AVEN, ARRDC4, ADAM23, ZNF282,
WNT6, URI1, TNFSF9, TM6SF1, SOBP, SMARCA5, SLC7A6, RABEP1, NT5M, MTMR12, LRRC8C, LATS2, ELAPOR1, COTL1, CFAP276, ACOT12, USP43, SEC24B, RAP1GAP2, POLR3H, NNT, MEIS1, KRT81, GPSM2, GID4,
EXOSC6, DGKZ, CREG1, CCSER1, CCDC91, ATPAF2, ASAP2, ZNF804A, SUV39H2, SHISAL2A, PUM1, PCDH9, NOCT, NFKB1, LOC100287896, LIPT2, KCTD12, HP1BP3, FAM162B, DLGAP4, CDIP1, ABCG1, RNF135, RBX1, RBL2,
RBFOX2, PPP1CB, PI4K2A, PDXP, OAT, MYL12A, MAPKAPK5, IBA57, GPRC5B, AQP11, ZDHHC5, DYNLT4, SYNCRIP, SCAND1, PPP3CA, PKD1, LHPP, LEPR, KDM3B, KANK4, IGFBPL1, IFNGR2, HSF4, HIC2, POFUT4,
FAM110B, ENDOG, APBA1, SMAP1, SLC7A10, SLC27A1, RHPN1, RAB3IL1, PPP1R3D, PGM5, NXPH2, NFKBIZ, LYRM9, LGR6, HSPA12A, HHIP, GPR25, GNAL, EXT2, ENAH, CYTL1, CXCL3, CNNM3, C17orf75, ASCL2,
YBX1, TRIM14, SYNM, SLC1A1, SH3GLB2, RANBP2, PLAAT5, PAQR8, NPR1, NOS1AP, LTO1, DOCK3, CLIP4, VAPB, UGGT1, TLK1, STOX2, SLC30A4, RPS6KA2, RBMXL2, RAPH1, PIP4P1, PELI1, NUF2, MAP2K3,
HPDL, HBM, EIF5A, CPXM2, APCDD1, ADAR, ZZEF1, ZNF48, YPEL1, TMEM268, SCCPDH, MBOAT2, CYB5D2, CEP68, CADPS2, C2orf72, BMP1, ADAMTS14, ACVR2A, TSPY1, REXO4, PDZRN4, OPRD1, NDFIP1, INSL6,
FKBP9, DNAJC25-GNG10, DNAJC25, ARHGEF5, ZPBP, ZDHHC1, WRNIP1, WDR87, TNIP2, TFAP2E, SULT1A1, SPIN1, SLC40A1, SLC35D1, SIPA1L3, RORA, RHEB, RFC5, POTEB, PIM1, NPHP3, LRRC8D, HOMER3, FGFR4, ELOVL5,
ELAC2, DTNB, DNAJC1, CHAMP1, CERS6, WRN, PURG, PRR23C, PLEK2, PCP4L1, NEK9, KCNK2, JMY, FAM222A, EXOC6, EPHA6, CACYBP, BTC, ATOH7, AGAP6, ZNF76, WAPL, TMEM117, SSH1, SS18L2

Factor: GRHL3 (grainyhead like transcription factor 3)
